Organism: Mus musculus
Source: Alliance of Genome Resources curated wild-type expression (part 1 of 2)
Aspect: anatomical structure

Genes expressed here (615):
- 2310045N14Rik: (TS23, RNA in situ) PMID:21267068
- Abl2: (TS26, RNA in situ) PMID:29231808
- Ablim2 (actin-binding LIM protein 2): (TS23, RNA in situ) PMID:17194709
- Ache: (TS26, RT-PCR) PMID:29323161
- Acsl5: (TS28, knock-in reporter) PMID:24194600
- Acta1: (TS28, western) PMID:16124007
- Acta2 (actin alpha 2, smooth muscle, aorta): (TS22, immunohistochemistry) PMID:35645295; (TS23, RNA in situ) PMID:8575061
- Actc1: (TS22, RNA in situ) PMID:1723680
- Actg1: (TS28, knock-in reporter) PMID:24194600
- Acvr1: (TS28, knock-in reporter) PMID:24194600
- Adam12: (TS23, RNA in situ) PMID:21267068
- Adamts15: (TS28, knock-in reporter) PMID:24194600
- Adamts5: (TS22, immunohistochemistry) PMID:19250981
- Adamts9: (TS25, RNA in situ) PMID:15939373; (TS22, RNA in situ) PMID:15939373
- Adamtsl2: (TS25, RNA in situ) PMID:17509843
- Adcy6 (adenylate cyclase 6): (TS28, knock-in reporter) PMID:24194600
- Adgre1: (TS28, immunohistochemistry) PMID:27464987
- Adipoq: (TS28, knock-in reporter) PMID:24194600
- Afap1l1: (TS23, RNA in situ) PMID:21267068
- Afap1l2: (TS28, knock-in reporter) PMID:24194600
- Agrn: (TS26, RT-PCR) PMID:29323161
- Agtr2: (TS22, RNA in situ) PMID:7731139
- Ahsg (alpha-2-HS-glycoprotein): (TS28, knock-in reporter) PMID:24194600; (TS23, RNA in situ) PMID:21267068
- Ak1: (TS23, RNA in situ) PMID:21267068
- Aldh1a2: (TS20, immunohistochemistry) PMID:21138976
- Amotl2: (TS26, RT-PCR) PMID:37994470; (TS27, RT-PCR) PMID:37994470
- Ampd1: (TS23, RNA in situ) PMID:21267068
- Ang: (TS28, knock-in reporter) PMID:24194600
- Angptl1: (TS23, RNA in situ) PMID:21267068
- Angptl2: (TS23, RNA in situ) PMID:21267068
- Antkmt: (TS28, knock-in reporter) PMID:24194600
- Ap4e1: (TS28, knock-in reporter) PMID:24194600
- Apcdd1: (TS21, RNA in situ) PMID:15465500
- Aplnr: (TS28, knock-in reporter) PMID:24194600
- Aqp8: (TS28, RT-PCR) PMID:9388476
- Arf4: (TS23, RNA in situ) PMID:21267068
- Arhgap36: (TS23, RNA in situ) PMID:21267068
- Arhgap39: (TS23, RNA in situ) PMID:21267068
- Arhgef12: (TS28, knock-in reporter) PMID:24194600
- Arhgef15: (TS28, knock-in reporter) PMID:24194600
- Arih2: (TS28, knock-in reporter) PMID:24194600
- Arpp21: (TS23, RNA in situ) PMID:21267068
- Art1: (TS23, RNA in situ) PMID:21267068
- Art5: (TS23, RNA in situ) PMID:21267068
- Arx: (TS26, knock-in reporter) PMID:17932502
- Asb2: (TS23, RNA in situ) PMID:21267068
- Asb4 (ankyrin repeat and SOCS box-containing 4): (TS23, RNA in situ) PMID:21267068
- Atf2: (TS28, knock-in reporter) PMID:24194600
- Atp1a1: (TS26, northern) PMID:12397396; (TS28, western) PMID:12397396; 5 more
- Atp1a2: (TS26, northern) PMID:12397396; (TS27, northern) PMID:12397396; 5 more
- Atp1b1: (TS26, western) PMID:12397396; (TS28, western) PMID:12397396; 4 more
- Atp1b2: (TS28, northern) PMID:12397396; (TS26, northern) PMID:12397396; 1 more
- Atp2a1: (TS26, RT-PCR) PMID:24786561; (TS28, RT-PCR) PMID:25640239; 5 more
- Atp2a2: (TS28, RT-PCR) PMID:25640239; (TS26, RT-PCR) PMID:24786561; 2 more
- Atp2a3 (ATPase, Ca++ transporting, ubiquitous): (TS26, RT-PCR) PMID:24786561
- Atp6v1b1: (TS23, RNA in situ) PMID:21267068
- B3galt2: (TS23, RNA in situ) PMID:21267068
- Bacc1: (TS28, knock-in reporter) PMID:24194600
- Bc1 (brain cytoplasmic RNA 1): (TS28, northern) PMID:8904788
- Bcs1l: (TS28, knock-in reporter) PMID:24194600
- Bgn: (TS21, RNA in situ) PMID:12799472
- Bin1: (TS23, RNA in situ) PMID:21267068
- Bmi1: (TS28, knock-in reporter) PMID:24194600; (TS23, RNA in situ) PMID:21267068
- Btbd3: (TS28, knock-in reporter) PMID:24194600; (TS23, RNA in situ) PMID:21267068
- C1qtnf7: (TS28, knock-in reporter) PMID:24194600
- Cacna1s: (TS27, northern) PMID:12397396; (TS26, northern) PMID:12397396; 4 more
- Cacnb1: (TS23, RNA in situ) PMID:21267068
- Cacnb2: (TS28, knock-in reporter) PMID:24194600
- Camk2a: (TS23, RNA in situ) PMID:21267068
- Camk2b: (TS23, RNA in situ) PMID:21267068
- Cap2 (cyclase associated actin cytoskeleton regulatory protein 2): (TS23, RNA in situ) PMID:21267068
- Capn6: (TS24, RNA in situ) PMID:10559499
- Casc3: (TS28, knock-in reporter) PMID:24194600
- Caskin2: (TS28, knock-in reporter) PMID:24194600
- Casp3: (TS22, immunohistochemistry) PMID:23221805
- Casp4: (TS23, RNA in situ) PMID:21267068
- Casq1: (TS26, western) PMID:15253893; (TS28, western) PMID:15253893
- Casq2: (TS26, western) PMID:15253893; (TS28, western) PMID:15253893
- Cat: (TS26, RT-PCR) PMID:32152094; (TS28, RT-PCR) PMID:32152094
- Cav3 (caveolin 3): (TS24, immunohistochemistry) PMID:9662443; (TS23, RNA in situ) PMID:21267068
- Cbx1: (TS28, northern) PMID:1708124
- Ccl7: (TS23, RNA in situ) PMID:21267068
- Ccn4: (TS23, RNA in situ) PMID:21267068
- Ccz1: (TS23, RNA in situ) PMID:21267068
- Cd248: (TS28, knock-in reporter) PMID:24194600
- Cd68: (TS28, immunohistochemistry) PMID:27464987
- Cdh1: (TS23, RNA in situ) PMID:21267068
- Cdk9: (TS28, knock-in reporter) PMID:24194600
- Cdkn1a: (TS28, knock-in reporter) PMID:24194600; (TS22, RNA in situ) PMID:9651526
- Cdkn1c: (TS25, immunohistochemistry) PMID:11677056
- Cdon: (TS21, RNA in situ) PMID:10974670
- Ceacam1 (CEA cell adhesion molecule 1): (TS27, RNA in situ) PMID:2133556; (TS23, immunohistochemistry) PMID:8896983
- Celf1: (TS28, western) PMID:11158314
- Cfap68: (TS28, knock-in reporter) PMID:24194600
- Chat: (TS26, RT-PCR) PMID:29323161
- Chchd2: (TS23, RNA in situ) PMID:21267068
- Chrna1: (TS28, northern) PMID:8904788; (TS22, RNA in situ) PMID:18252226; 5 more
- Chrnb1: (TS23, RNA in situ) PMID:21267068; (TS22, RNA in situ) PMID:18252226
- Chrnd: (TS26, RT-PCR) PMID:37994470; (TS27, RT-PCR) PMID:37994470; 1 more
- Chrne: (TS26, RT-PCR) PMID:29323161
- Chrng: (TS23, RNA in situ) PMID:21267068; (TS22, RNA in situ) PMID:16826520; 1 more
- Cilp: (TS23, RNA in situ) PMID:21267068
- Ckm: (TS26, RT-PCR) PMID:20059953; (TS23, RNA in situ) PMID:21267068
- Clip3: (TS26, western) PMID:23482493
- Cmklr1: (TS22, immunohistochemistry) PMID:19996735
- Col13a1: (TS23, RNA in situ) PMID:21267068
- Col1a1: (TS21, RNA in situ) PMID:8785585; (TS20, RNA in situ) PMID:8785585
- Col1a2: (TS21, RNA in situ) PMID:8785585; (TS20, RNA in situ) PMID:8785585
- Col5a2: (TS24, RNA in situ) PMID:1297453
- Col6a1: (TS28, western) PMID:18276594
- Col6a2: (TS28, knock-in reporter) PMID:24194600
- Col6a5: (TS28, western) PMID:18276594
- Col6a6: (TS25, immunohistochemistry) PMID:24563484; (TS28, western) PMID:18276594
- Colq: (TS26, RT-PCR) PMID:29323161
- Cops7a: (TS28, knock-in reporter) PMID:24194600
- Cox15: (TS28, knock-in reporter) PMID:24194600
- Crabp2: (TS23, RNA in situ) PMID:21267068
- Cryab: (TS23, RNA in situ) PMID:8989522; (TS23, RNA in situ) PMID:21267068
- Csf1r: (TS28, immunohistochemistry) PMID:27464987
- Csrp3: (TS23, RNA in situ) PMID:9815145; (TS23, RNA in situ) PMID:21267068
- Ctf1: (TS23, immunohistochemistry) PMID:8625793
- Cthrc1: (TS23, RNA in situ) PMID:21267068; (TS22, RNA in situ) PMID:16678498
- Ctnna1: (TS23, immunohistochemistry) PMID:8821035
- Ctnnb1: (TS23, immunohistochemistry) PMID:8821035
- Cul4a: (TS28, knock-in reporter) PMID:24194600
- Cxcl12 (C-X-C motif chemokine ligand 12): (TS22, immunohistochemistry) PMID:19462459; (TS21, immunohistochemistry) PMID:19462459; 1 more
- Cxcl2: (TS21, immunohistochemistry) PMID:11444905
- Cxcr2: (TS21, immunohistochemistry) PMID:11444905
- Cxxc4: (TS23, RNA in situ) PMID:21267068
- Cyp17a1: (TS26, immunohistochemistry) PMID:7588260; (TS24, immunohistochemistry) PMID:7588260
- Cyp26a1: (TS22, RNA in situ) PMID:11744378; (TS20, RNA in situ) PMID:11744378
- Cyren: (TS28, knock-in reporter) PMID:24194600
- Dag1: (TS26, immunohistochemistry) PMID:23940011; (TS28, western) PMID:23940011; 4 more
- Dbx1 (developing brain homeobox 1): (TS23, RNA in situ) PMID:21267068
- Dcn: (TS24, RNA in situ) PMID:7961765
- Dctn2 (dynactin 2): (TS28, knock-in reporter) PMID:24194600
- Dcx: (TS23, RNA in situ) PMID:21267068
- Ddit3: (TS28, knock-in reporter) PMID:24194600
- Des (desmin): (TS27, immunohistochemistry) PMID:28826497; (TS26, immunohistochemistry) PMID:15749074; 1 more
- Dio3: (TS24, RT-PCR) PMID:32878913
- Dlk1: (TS24, RT-PCR) PMID:32878913
- Dll1 (delta like canonical Notch ligand 1): (TS23, RNA in situ) PMID:21267068; (TS23, knock-in reporter) PMID:10473134
- Dmd: (TS22, RNA in situ) PMID:1429837; (TS28, RT-PCR) PMID:28153048
- Dmpk: (TS24, RNA in situ) PMID:12915312; (TS22, RNA in situ) PMID:15598648
- Dok7: (TS26, RT-PCR) PMID:37994470; (TS27, RT-PCR) PMID:37994470
- Dpm3: (TS28, knock-in reporter) PMID:24194600
- Dtna: (TS21, immunohistochemistry) PMID:15261837
- Dync1i1: (TS23, RNA in situ) PMID:21267068
- Dyrk1a: (TS28, western) PMID:9878567
- E2f1: (TS24, RNA in situ) PMID:8788032; (TS25, RNA in situ) PMID:8788032; 2 more
- Ebf1: (TS26, RT-PCR) PMID:24786561
- Ebf2: (TS26, RT-PCR) PMID:24786561
- Ebf3: (TS24, knock-in reporter) PMID:24786561; (TS26, RT-PCR) PMID:24786561; 1 more
- Ebf4: (TS26, RT-PCR) PMID:24786561
- Egfl8: (TS28, knock-in reporter) PMID:24194600
- Egfr: (TS23, RNA in situ) PMID:21267068
- Ehmt2: (TS24, immunohistochemistry) PMID:23087213; (TS22, immunohistochemistry) PMID:23087213
- Eif2s3x: (TS23, RNA in situ) PMID:21267068
- Elavl1: (TS28, western) PMID:20584986
- Elavl4: (TS28, RT-PCR) PMID:20584986
- Emilin3: (TS22, RNA in situ) PMID:22334695
- Eno3 (enolase 3, beta muscle): (TS22, immunohistochemistry) PMID:1525038; (TS23, RNA in situ) PMID:21267068
- Enpp2: (TS21, RNA in situ) PMID:17366625
- Ephb6: (TS23, RNA in situ) PMID:21267068
- Erbb2: (TS23, RNA in situ) PMID:21267068
- Erbb3: (TS23, RNA in situ) PMID:21267068
- Erf: (TS28, knock-in reporter) PMID:24194600
- Evi2b: (TS28, knock-in reporter) PMID:24194600
- Fabp4: (TS23, RNA in situ) PMID:21267068; (TS26, RT-PCR) PMID:33732701
- Fam20a (FAM20A, golgi associated secretory pathway pseudokinase): (TS28, knock-in reporter) PMID:24194600
- Fam53b (family with sequence similarity 53, member B): (TS26, RT-PCR) PMID:37994470; (TS27, RT-PCR) PMID:37994470
- Fap: (TS23, RNA in situ) PMID:21267068
- Fat3: (TS23, RNA in situ) PMID:21267068
- Fbln2: (TS23, RNA in situ) PMID:21267068
- Fbln5: (TS23, RNA in situ) PMID:21267068
- Fbxl22: (TS28, knock-in reporter) PMID:24194600
- Fermt2: (TS21, RNA in situ) PMID:16876785
- Fgf18: (TS21, RT-PCR) PMID:29323161; (TS27, RT-PCR) PMID:29323161; 2 more
- Fgf6: (TS21, RNA in situ) PMID:8223280
- Fgf7: (TS22, RNA in situ) PMID:8186145; (TS22, RNA in situ) PMID:7655084; 2 more
- Fgfr4 (fibroblast growth factor receptor 4): (TS22, RNA in situ) PMID:1723680; (TS23, RNA in situ) PMID:21267068
- Fgfrl1: (TS23, RNA in situ) PMID:21267068; (TS23, northern) PMID:25172430; 6 more
- Fhl1 (four and a half LIM domains 1): (TS23, RNA in situ) PMID:21267068
- Fibin: (TS23, RNA in situ) PMID:21267068
- Fjx1: (TS28, knock-in reporter) PMID:24194600
- Flnc: (TS23, RNA in situ) PMID:21267068
- Fmod: (TS23, RNA in situ) PMID:21267068
- Fndc3b: (TS28, knock-in reporter) PMID:24194600
- Fndc5: (TS21, RNA in situ) PMID:12112469
- Fras1: (TS22, RNA in situ) PMID:23221805
- Frem1: (TS22, RNA in situ) PMID:23221805
- Frem2: (TS23, RNA in situ) PMID:21267068; (TS22, RNA in situ) PMID:23221805
- Fscn1: (TS28, knock-in reporter) PMID:24194600; (TS22, RNA in situ) PMID:15465486
- Fst: (TS23, RNA in situ) PMID:21267068
- Fth1: (TS28, knock-in reporter) PMID:24194600
- Fzd2 (frizzled class receptor 2): (TS28, knock-in reporter) PMID:24194600
- Fzd4: (TS28, knock-in reporter) PMID:24194600
- Gap43: (TS23, immunohistochemistry) PMID:12895513; (TS26, immunohistochemistry) PMID:12895513
- Gatm: (TS23, RNA in situ) PMID:21267068
- Gdf10: (TS23, RNA in situ) PMID:21267068
- Gdi2: (TS24, RNA in situ) PMID:7543319
- Gfod2: (TS23, RNA in situ) PMID:21267068
- Gfy: (TS23, RNA in situ) PMID:21267068
- Gja1: (TS24, immunohistochemistry) PMID:15466892
- Gja4: (TS27, RT-PCR) PMID:15466892
- Gja5: (TS27, RT-PCR) PMID:15466892
- Gjb1: (TS27, RT-PCR) PMID:15466892
- Gjb2: (TS27, RT-PCR) PMID:15466892
- Gjc1: (TS28, knock-in reporter) PMID:24194600; (TS27, RT-PCR) PMID:15466892
- Gjd4 (gap junction protein, delta 4): (TS24, immunohistochemistry) PMID:15466892; (TS27, immunohistochemistry) PMID:15466892; 5 more
- Glg1: (TS25, immunohistochemistry) PMID:7642711; (TS22, immunohistochemistry) PMID:7642711; 1 more
- Glipr2: (TS23, RNA in situ) PMID:21267068
- Got1 (glutamic-oxaloacetic transaminase 1, soluble): (TS23, RNA in situ) PMID:21267068
- Gpc1: (TS23, RNA in situ) PMID:21267068
- Gpc4: (TS23, RNA in situ) PMID:21267068
- Gpm6a: (TS23, RNA in situ) PMID:21267068
- Gpr20: (TS28, knock-in reporter) PMID:24194600
- Gpx1: (TS26, RT-PCR) PMID:21858002; (TS26, RT-PCR) PMID:32152094; 2 more
- Grb10: (TS22, RNA in situ) PMID:12829789; (TS22, immunohistochemistry) PMID:12829789
- Grb14: (TS22, immunohistochemistry) PMID:39343875
- Gtf2i: (TS22, RNA in situ) PMID:9521869; (TS23, immunohistochemistry) PMID:20642858
- H19: (TS26, RT-PCR) PMID:23406902
- H2-T10: (TS23, RNA in situ) PMID:21267068
- H2-T22: (TS23, RNA in situ) PMID:21267068
- Hacd1: (TS21, RNA in situ) PMID:10644438
- Herpud2: (TS28, knock-in reporter) PMID:24194600
- Higd2a: (TS28, knock-in reporter) PMID:24194600
- Hipk3: (TS23, RNA in situ) PMID:21267068
- Hk1: (TS28, RT-PCR) PMID:32152094; (TS26, RT-PCR) PMID:32152094; 1 more
- Hk2: (TS28, western) PMID:32152094; (TS26, RT-PCR) PMID:32152094; 1 more
- Hlx: (TS20, RNA in situ) PMID:8901056; (TS22, RNA in situ) PMID:8901056
- Hmga1: (TS28, northern) PMID:10767541
- Hoxa2: (TS23, RNA in situ) PMID:21267068
- Hoxa4: (TS21, RNA in situ) PMID:2576648
- Hoxa5: (TS26, RT-PCR) PMID:28827394; (TS20, immunohistochemistry) PMID:28827394; 3 more
- Hspb2 (heat shock protein family B (small) member 2): (TS23, RNA in situ) PMID:21267068
- Hspb3: (TS23, RNA in situ) PMID:21267068
- Htra1: (TS23, RNA in situ) PMID:21267068
- Id1: (TS28, northern) PMID:1426618
- Id2: (TS26, RT-PCR) PMID:20059953
- Id3: (TS26, RT-PCR) PMID:20059953; (TS22, RNA in situ) PMID:7547505; 2 more
- Iffo1: (TS23, RNA in situ) PMID:21267068
- Ifng: (TS28, knock-in reporter) PMID:24194600
- Ift140: (TS23, knock-in reporter) PMID:23418020
- Igdcc4: (TS23, RNA in situ) PMID:21267068
- Igf2: (TS26, RT-PCR) PMID:23406902
- Igf2r: (TS26, immunohistochemistry) PMID:7642711
- Il33: (TS28, knock-in reporter) PMID:24194600
- Il6ra: (TS28, knock-in reporter) PMID:24194600
- Inf2: (TS28, knock-in reporter) PMID:24194600
- Inpp5e: (TS28, knock-in reporter) PMID:24194600
- Irf2bp2: (TS25, immunohistochemistry) PMID:20702774
- Itga4 (integrin alpha 4): (TS21, immunohistochemistry) PMID:7526952
- Itga7: (TS28, RT-PCR) PMID:28153048; (TS23, RNA in situ) PMID:21267068
- Itga8: (TS23, RNA in situ) PMID:21267068
- Itgb1: (TS28, RT-PCR) PMID:28153048
- Itgb1bp2: (TS23, RNA in situ) PMID:21267068
- Itgb6: (TS23, RNA in situ) PMID:21267068
- Itih5: (TS23, RNA in situ) PMID:21267068
- Jam3: (TS23, RNA in situ) PMID:21267068
- Kcna1: (TS28, knock-in reporter) PMID:24194600
- Kdr: (TS28, knock-in reporter) PMID:20439428
- Kera (keratocan): (TS22, RNA in situ) PMID:10854782
- Kif1b: (TS23, RNA in situ) PMID:21267068
- Klf14: (TS28, knock-in reporter) PMID:24194600
- Klf9: (TS28, knock-in reporter) PMID:24194600
- Klhl13: (TS23, RNA in situ) PMID:21267068
- Klhl31 (kelch-like 31): (TS23, RNA in situ) PMID:21267068
- Klhl40: (TS23, RNA in situ) PMID:21267068
- Krit1: (TS28, knock-in reporter) PMID:24194600
- Krtap13-20: (TS23, RNA in situ) PMID:21267068
- Lama1 (laminin, alpha 1): (TS27, immunohistochemistry) PMID:28826497
- Lama4: (TS28, knock-in reporter) PMID:24194600
- Lamp1 (lysosomal-associated membrane protein 1): (TS26, immunohistochemistry) PMID:32553155
- Lamtor1 (late endosomal/lysosomal adaptor, MAPK and MTOR activator 1): (TS28, knock-in reporter) PMID:24194600
- Ldb3: (TS22, RNA in situ) PMID:10391924
- Lgi1: (TS23, RNA in situ) PMID:21267068
- Lgi4: (TS28, knock-in reporter) PMID:24194600
- Limk1: (TS24, immunohistochemistry) PMID:21167960; (TS22, immunohistochemistry) PMID:21167960; 1 more
- Lmcd1: (TS23, RNA in situ) PMID:21267068
- Lmod3 (leiomodin 3 (fetal)): (TS23, RNA in situ) PMID:21267068
- Lpar4: (TS23, RNA in situ) PMID:21267068
- Lpp: (TS28, knock-in reporter) PMID:24194600
- Lrp4: (TS26, RT-PCR) PMID:29323161; (TS26, RT-PCR) PMID:30352686
- Lrrc8a (leucine rich repeat containing 8A VRAC subunit A): (TS28, knock-in reporter) PMID:24194600
- Lrrcc1 (leucine rich repeat and coiled-coil domain containing 1): (TS28, knock-in reporter) PMID:24194600
- Lrrn2: (TS23, RNA in situ) PMID:21267068
- Lrrn4: (TS23, RNA in situ) PMID:21267068
- Ltbp3 (latent transforming growth factor beta binding protein 3): (TS23, RNA in situ) PMID:21267068
- Lum: (TS28, knock-in reporter) PMID:24194600; (TS23, RNA in situ) PMID:21267068
- Lyve1: (TS28, immunohistochemistry) PMID:27464987; (TS22, immunohistochemistry) PMID:27464987
- Macf1: (TS23, RNA in situ) PMID:21267068
- Magel2: (TS22, RNA in situ) PMID:27436578; (TS23, RNA in situ) PMID:21267068
- Mamld1: (TS23, RNA in situ) PMID:21267068
- Map2k1: (TS22, RNA in situ) PMID:9149902
- Map2k2: (TS22, RNA in situ) PMID:9149902
- Map4 (microtubule-associated protein 4): (TS21, RNA in situ) PMID:8631255
- Mbd6: (TS28, knock-in reporter) PMID:24194600
- Mbnl1: (TS24, RNA in situ) PMID:12915312
- Mbnl2: (TS24, RNA in situ) PMID:12915312
- Mc1r: (TS25, RNA in situ) PMID:29316344
- Mcam: (TS28, knock-in reporter) PMID:24194600
- Mcu (mitochondrial calcium uniporter): (TS23, RNA in situ) PMID:21267068
- Mef2c (myocyte enhancer factor 2C): (TS23, RNA in situ) PMID:21267068

Structure: diaphragm
Identifier: EMAPA:17701
Parent terms: part of intraembryonic coelom
Child terms with annotated genes: diaphragm central tendon (3); crus of diaphragm (10); pleuro-pericardial folds (3); pleuro-peritoneal canal (3); pleuro-peritoneal membrane (14); diaphragm dome (6); diaphragm mesothelium (3)
